Gene list: tmem237b
Species: Danio rerio
Database: FishEnrichr library GO Biological Process 2018
Set type: genes annotated to a Gene Ontology biological process

Genes (53):
ak5 arl3b arl3l1 arl3l2 arl6 ccdc40 cdh2 cfap161 cfap20 cfap263 cfap298 cfl1 clrn1 dnmbp ehd1a ehd1b elmo1 fgfr2 flncb foxj1a foxj1b fto gmnn ift54 ift56
kif3a mak mkks nek1 ocrl odad4 pax2a ptpdc1a ptpdc1b rpgrb sav1 septin4a septin5a septin5b septin7a septin7b si:ch211-185a18 si:dkey-165a24 si:dkey-23f9 slc12a8 snx10a tcp10 tekt1 tekt2 tekt3
tekt4 ttc36 zgc:112294
